Set: bladder adenocarcinoma
Species: Homo sapiens
Database: Harmonizome dataset DISEASES Text-mining Gene-Disease Association Evidence Scores
Description: A bladder carcinoma that derives_from epithelial cells of glandular origin. (Human Disease Ontology, DOID_3711)
Set type: disease
Association: gene-disease associations from automated text-mining of biomedical literature
Measurement: association by text-mining

Genes (25):
CDX2 KRT7 KRT20 GATA3 SLC45A3 CDH17 AMACR ACP3 CEACAM5 UPK3A CDX1 KLK3 NAPSA THBD VIL1 S100P ZNF135 EML4 KLKB1 ESAM FOLH1 MKI67 CDH1 KRT5 MUC5B
